orofaciodigital syndrome XVI
Homo sapiens, Rat Genome Database disease ontology annotations

An orofaciodigital syndrome that has material basis in homozygous or compound heterozygous mutation in the TMEM107 gene on chromosome 17p13.

Identifier: DOID:0080254
Synonyms: OFD16; OFDS XVI; oral-facial-digital syndrome, type XVI
Parent terms: is a autosomal recessive disease; is a orofaciodigital syndrome
Evidence codes: IAGP association of genotype and phenotype

Genes annotated directly (1):
- TMEM107 (transmembrane protein 107): IAGP from OMIM
